inflammatory bowel disease 12
Homo sapiens, Alliance of Genome Resources disease annotations

An inflammatory bowel disease that has material basis in variation in the chromosome region 3p21.3.

Identifier: DOID:0110887
Synonyms: IBD12
Parent terms: is a monogenic disease; is a inflammatory bowel disease
Evidence codes: IEA electronic annotation

Associated genes (1):
- GNAI2 (G protein subunit alpha i2): implicated via orthology, IEA based on Gnai2 (Mmu)
